Structure: vulD
Species: Caenorhabditis elegans
Database: Alliance of Genome Resources curated wild-type expression
Description: adult vulval toroid cell, D, formed by fusion of precursors of lineage names P5.ppp and P7.paa.
Identifier: WBbt:0006766
Parent terms: is a vulval cell; is a syncytium

Genes expressed here (79):
- grd-5 (Ground-like domain-containing protein): (Nematoda Life Stage, in situ reporter) PMID:17076889
- gpb-1 (Guanine nucleotide-binding protein subunit beta-1;WD_REPEATS_REGION domain-containing protein): (Nematoda Life Stage, immunohistochemistry) PMID:8752216
- W05B10.4 (Ras-associating domain-containing protein): (Nematoda Life Stage, in situ reporter) PMID:11997343
- fos-1 (Transcription factor fos-1): (Nematoda Life Stage, in situ reporter) PMID:23797102
- nhr-67 (Nuclear hormone receptor family member nhr-67): (Nematoda Life Stage, in situ reporter) PMID:17465684
- hda-1 (Histone deacetylase 1): (Nematoda Life Stage, in situ reporter) PMID:23797102
- clh-1 (CBS domain-containing protein): (Nematoda Life Stage, in situ reporter) PMID:11078724
- rcan-1 (Calcipressin-like protein): (Nematoda Life Stage, in situ reporter) PMID:12684004
- vab-23 (C4H2-type domain-containing protein): (Nematoda Life Stage, in situ reporter) PMID:21989912
- cog-1 (Homeobox domain-containing protein): (Nematoda Life Stage, in situ reporter) PMID:12482710
- lin-36 (Protein lin-36): (Nematoda Life Stage, in situ reporter) PMID:10393123
- lin-25 (Protein lin-25): (Nematoda Life Stage, immunohistochemistry) PMID:9806929
- mab-20 (Semaphorin-2A): (Nematoda Life Stage, in situ reporter) PMID:10648234
- sel-2 (Putative neurobeachin homolog): (Nematoda Life Stage, in situ reporter) PMID:17215302
- sma-1 (Spectrin beta chain): (Nematoda Life Stage, expression assay) PMID:37396793
- flp-10 (FMRF-Like Peptide): (Nematoda Life Stage, in situ reporter) PMID:15236235
- sqv-4 (UDP-glucose 6-dehydrogenase): (Nematoda Life Stage, immunohistochemistry) PMID:12391315
- vab-19 (ANK_REP_REGION domain-containing protein): (Nematoda Life Stage, in situ reporter) PMID:21572423
- unc-32 (V-type proton ATPase 116 kDa subunit a 1): (Nematoda Life Stage, in situ reporter) PMID:7581455
- pdfr-1 (Calcitonin receptor-like protein 1): (Nematoda Life Stage, in situ reporter) PMID:22579613
- let-60 (Ras protein let-60): (Nematoda Life Stage, in situ reporter) PMID:9533963
- egl-38 (Paired box protein 5 homolog): (L4.7 larva Ce, in situ reporter) PMID:26066484; (L4.3 larva Ce, in situ reporter) PMID:26066484; 6 more
- rfl-1 (NEDD8-activating enzyme E1 catalytic subunit): (Nematoda Life Stage, in situ reporter) PMID:19528325
- lin-11 (Protein lin-11): (Nematoda Life Stage, in situ reporter) PMID:12736204; (Nematoda Life Stage, in situ reporter) PMID:19104047; 1 more
- lin-12 (lin-12/Notch intracellular domain): (Nematoda Life Stage, in situ reporter) PMID:8647389
- vab-10 (Calponin-homology (CH) domain-containing protein;GAR domain-containing protein;Microtubule-actin cross-linking factor 1;Nesprin-1;Spectrin beta chain): (Nematoda Life Stage, expression assay) PMID:37396793
- aff-1 (Cell fusion protein aff-1): (Nematoda Life Stage, in situ reporter) PMID:17488621
- unc-53 (Adapter protein unc-53;Calponin-homology (CH) domain-containing protein): (Nematoda Life Stage, in situ reporter) PMID:19104047
- lpr-3 (Lipocalin domain-containing protein): (L4.5 larva Ce, expression assay) PMID:32636811
- egl-17 (uncharacterized protein): (L4.4 larva Ce, in situ reporter) PMID:26066484; (L4.3 larva Ce, in situ reporter) PMID:26066484; 10 more
- unc-73 (CRAL-TRIO domain-containing protein;DH domain-containing protein;Rho guanine nucleotide exchange factor 26;Triple functional domain protein): (Nematoda Life Stage, in situ reporter) PMID:9529254
- sca-1 (Calcium-transporting ATPase): (Nematoda Life Stage, immunohistochemistry) PMID:11167007
- ins-7 (Insulin-like peptide 7;putative insulin-like peptide beta-type 4): (Nematoda Life Stage, in situ reporter) PMID:11274053
- dpy-31 (Zinc metalloproteinase dpy-31): (Nematoda Life Stage, in situ reporter) PMID:15579684
- cht-3 (Chitinase-like protein C25A8.4): (Nematoda Life Stage, in situ reporter) PMID:11997343
- magu-4 (PDZ domain-containing protein): (Nematoda Life Stage, in situ reporter) PMID:7581455
- dab-1 (PID domain-containing protein): (Nematoda Life Stage, in situ reporter) PMID:14630941
- cdt-1 (CDT1 Geminin-binding domain-containing protein): (Nematoda Life Stage, in situ reporter) PMID:24924309
- zmp-1 (Matrix metalloproteinase-A): (Nematoda Life Stage, in situ reporter) PMID:14516686
- dhs-31 (C-factor): (Nematoda Life Stage, in situ reporter) PMID:14516686; (Nematoda Life Stage, in situ reporter) PMID:19104047
- egl-26 (Egg-laying defective protein 26): (Nematoda Life Stage, in situ reporter) PMID:19104047; (Nematoda Life Stage, in situ reporter) PMID:15749820
- alx-1 (Apoptosis-linked gene 2-interacting protein X 1): (Nematoda Life Stage, in situ reporter) PMID:16236769
- unc-70 (Spectrin beta chain): (Nematoda Life Stage, expression assay) PMID:37396793
- eor-2 (EOR-2): (Nematoda Life Stage, in situ reporter) PMID:12130541
- let-413 (PDZ domain-containing protein;Protein Scribble homolog let-413): (Nematoda Life Stage, immunohistochemistry) PMID:10878806
- itr-1 (Inositol 1,4,5-trisphosphate receptor itr-1): (Nematoda Life Stage, in situ reporter) PMID:10499793
- ser-4 (G-protein coupled receptors family 1 profile domain-containing protein): (L4.9 larva Ce, in situ reporter) PMID:29891728; (L4.7 larva Ce, in situ reporter) PMID:29891728; 2 more
- sqv-1 (UDP-glucuronate decarboxylase): (Nematoda Life Stage, immunohistochemistry) PMID:12391314
- cdf-1 (Cation diffusion facilitator family protein 1;Zinc transporter 1): (Nematoda Life Stage, in situ reporter) PMID:12015965
- egl-18 (Putative transcription factor egl-18): (Nematoda Life Stage, in situ reporter) PMID:14975731; (Nematoda Life Stage, in situ reporter) PMID:12399309
- smp-1 (Sema domain-containing protein;Semaphorin-1A): (Nematoda Life Stage, in situ reporter) PMID:15936335
- mig-2 (Ras-related C3 botulinum toxin substrate 1;Signal recognition particle protein): (Nematoda Life Stage, in situ reporter) PMID:9298900
- nid-1 (Nidogen): (Nematoda Life Stage, immunohistochemistry) PMID:11071916
- pax-2 (Paired box protein 2 homolog): (Nematoda Life Stage, in situ reporter) PMID:17465684
- ins-4 (putative insulin-like peptide beta-type 1): (Nematoda Life Stage, in situ reporter) PMID:11274053
- nck-1 (NCK (Non-Catalytic region of tyrosine Kinase) adaptor protein family): (Nematoda Life Stage, in situ reporter) PMID:21443870
- pepm-1 (Aminopeptidase N-like N-terminal domain-containing protein): (Nematoda Life Stage, in situ reporter) PMID:19104047; (Nematoda Life Stage, in situ reporter) PMID:14516686; 1 more
- pop-1 (Protein pop-1): (Nematoda Life Stage, immunohistochemistry) PMID:9458047
- nas-37 (Zinc metalloproteinase nas-37): (Nematoda Life Stage, in situ reporter) PMID:15539494
- mup-4 (Transmembrane matrix receptor MUP-4): (L4.7 larva Ce, in situ reporter) PMID:32975517; (L4.6 larva Ce, in situ reporter) PMID:32975517
- plx-1 (Sema domain-containing protein): (Nematoda Life Stage, in situ reporter) PMID:15936335; (Nematoda Life Stage, in situ reporter) PMID:15716342; 1 more
- mrp-1 (ABC-type glutathione-S-conjugate transporter): (Nematoda Life Stage, in situ reporter) PMID:8947035; (Nematoda Life Stage, in situ reporter) PMID:15983401
- sur-2 (Mediator of RNA polymerase II transcription subunit 23): (Nematoda Life Stage, in situ reporter) PMID:7557379
- dre-1 (F-box domain-containing protein;F-box protein dre-1): (Nematoda Life Stage, in situ reporter) PMID:17336909
- daf-12 (Nuclear hormone receptor HR3;Nuclear hormone receptor family member daf-12): (Nematoda Life Stage, in situ reporter) PMID:10859169
- eor-1 (C2H2-type domain-containing protein;Zinc finger protein): (Nematoda Life Stage, in situ reporter) PMID:12130541
- csk-1 (Serine-threonine/tyrosine-protein kinase catalytic domain-containing protein;Tyrosine-protein kinase csk-1): (Nematoda Life Stage, in situ reporter) PMID:12527374
- vang-1 (Vang-like protein): (Nematoda Life Stage, in situ reporter) PMID:18724937
- par-3 (PDZ domain-containing protein;Partitioning defective protein 3): (Nematoda Life Stage, immunohistochemistry) PMID:15151982
- cdh-3 (Cadherin-3): (L4.1 larva Ce, in situ reporter) PMID:26066484; (L4.7 larva Ce, in situ reporter) PMID:26066484; 12 more
- sqv-7 (UDP-sugar transporter sqv-7): (Nematoda Life Stage, immunohistochemistry) PMID:12391314
- spc-1 (Spectrin alpha chain): (Nematoda Life Stage, expression assay) PMID:37396793
- baz-2 (Bromodomain adjacent to zinc finger domain protein 2): (Nematoda Life Stage, in situ reporter); (Nematoda Life Stage, in situ reporter) PMID:10850666
- pat-3 (Integrin beta pat-3): (Nematoda Life Stage, in situ reporter) PMID:21572423
- evl-20 (ADP-ribosylation factor-like protein 2): (Nematoda Life Stage, in situ reporter) PMID:12015966
- noah-1 (uncharacterized protein): (L4.5 larva Ce, expression assay) PMID:32636811; (L4.4 larva Ce, expression assay) PMID:32636811
- grl-15 (Ground-like domain-containing protein): (Nematoda Life Stage, in situ reporter) PMID:17076889
- src-1 (Tyrosine protein-kinase src-1): (Nematoda Life Stage, in situ reporter) PMID:12527374
- best-13 (Bestrophin homolog 13): (L4.9 larva Ce, in situ reporter) PMID:26066484; (L4.3 larva Ce, in situ reporter) PMID:26066484; 8 more
